Abnormal Ovary Development MP:0003582
Mus musculus, Enrichr library MGI Mammalian Phenotype Level 4 2024

Set type: genes associated with a phenotype
Resource: http://www.informatics.jax.org/

Genes (9):
Gas2, Rspo1, Bmi1, Brip1, Mks1, Cpeb1, Tmprss6, Psmc3ip, Smpd3
